Gene list: HP_FACIAL_ERYTHEMA
Species: Homo sapiens
Database: MSigDB 2026.2.Hs, Human Phenotype Ontology
Description: Facial erythema. Redness of the skin of the face, caused by hyperemia of the capillaries in the lower layers of the skin. [https://orcid.org/0000-0002-0736-9199]
Exact source: HP:0001041

Members (15):
- AIP (AHR interacting HSP90 co-chaperone)
- SAT1 (spermidine/spermine N1-acetyltransferase 1)
- BLM (BLM RecQ like helicase)
- PLD4 (phospholipase D family member 4)
- LRP1 (LDL receptor related protein 1)
- GNB2 (G protein subunit beta 2)
- MBTPS2 (membrane bound transcription factor peptidase, site 2)
- C1QB (complement C1q B chain)
- ADGRE2 (adhesion G protein-coupled receptor E2)
- USP8 (ubiquitin specific peptidase 8)
- KCNQ2 (potassium voltage-gated channel subfamily Q member 2)
- RECQL4 (RecQ like helicase 4)
- ANAPC1 (anaphase promoting complex subunit 1)
- RHOH (ras homolog family member H)
- GJA1 (gap junction protein alpha 1)
